Organism: Mus musculus
Source: miEAA, miRTarBase mature

microRNAs (2):
mmu-miR-425-5p mmu-miR-23a-3p

microRNA set: Apaf1
